# rno04810 Regulation of actin cytoskeleton

Organism: Rattus norvegicus
Source: miEAA, miRWalk Pathways mature

microRNAs (13):
- rno-miR-9a-5p
- rno-miR-290
- rno-miR-320-3p
- rno-miR-384-5p
- rno-miR-29b-3p
- rno-miR-99a-5p
- rno-miR-124-3p
- rno-miR-21-5p
- rno-miR-134-5p
- rno-miR-322-5p
- rno-miR-214-3p
- rno-miR-494-3p
- rno-miR-331-3p
